positive regulation of canonical Wnt signaling pathway
Gallus gallus, Gene Ontology annotations

Any process that increases the rate, frequency, or extent of the Wnt signaling pathway through beta-catenin, the series of molecular signals initiated by binding of a Wnt protein to a frizzled family receptor on the surface of the target cell, followed by propagation of the signal via beta-catenin, and ending with a change in transcription of target genes.

Identifier: GO:0090263
Synonyms: positive regulation of canonical Wnt receptor signaling pathway; positive regulation of canonical Wnt receptor signalling pathway; positive regulation of canonical Wnt-activated signaling pathway; positive regulation of Wnt receptor signaling pathway through beta-catenin
Parent terms: is a positive regulation of Wnt signaling pathway; is a regulation of canonical Wnt signaling pathway
Regulates: positively regulates canonical Wnt signaling pathway
Aspect: biological process
Evidence codes: IBA biological aspect of ancestor; IDA direct assay; IEA electronic annotation; ISS sequence or structural similarity

Genes annotated directly (5):
- DAAM2 (dishevelled associated activator of morphogenesis 2): involved in, IDA PMID:22227309; IBA
- GID8 (GID complex subunit 8): involved in, ISS; IBA; IEA
- SBNO1 (strawberry notch homolog 1): involved in, ISS
- SOX11 (SRY-box 11): involved in, IDA PMID:17875931
- WNT3A (Wnt family member 3A): involved in, IDA PMID:11290326

Genes annotated directly: involved in, IBA; IEA (13):
TMEM198, GPC3, TNKS, LGR5, UBR5, USP8, CSNK1D, ADGRA2, BIRC8, TNKS2, FAM53B, LGR4, RSPO1

Genes annotated directly: involved in, IBA (14):
GPC5, ZRANB1, PPM1B, CAPRIN2, ILKAP, LYPD6, RSPO2, RSPO4, GPC2, NEK4, CSNK1G2, CSNK1G1, CSNK1E, RSPO3

Genes annotated directly: involved in, IEA (30):
A0A8V0XY91 ADNP AMER1 ATP6AP2 BAMBI COL1A1 DACT1 EGF EGFR FZD9 GSKIP ILK KANK1 LRRK1 LRRK2 NFKB1 PTK7 RNF146 SCEL SFRP1 SFRP2 TMEM9 UBE2B USP47 VPS35
WDR20 WDR48 WLS WNK1 ZEB2
